Transcription factor: ZFHX2 (zinc finger homeobox 2)
Species: Homo sapiens
Database: ChEA3 tissue library, circulatory
Content: genes co-expressed with the factor in samples of this tissue

Co-expressed genes (300):
RP11-235E17.2, RECQL5, IDUA, HEXD, GSTT2, TBC1D3, DENND6B, AC018755.16, TOR2A, ACBD4, CTD-2135J3.4, RPL13AP20, FAM171A2, C19orf81, RP11-302M6.4, TMUB2, TSPEAR, FAM3D, ABCA7, F8A2, RP11-290H9.2, ABCG4, ACSF2, GPAA1P1, EEF1DP4,
RP11-599B13.6, TRIM46, RP11-565P22.6, HOXB8, AC129492.1, LIME1, ZFYVE28, HBQ1, NYAP1, DUSP8P5, FAM167B, MMP25, HSD17B1, HSD11B1L, CLEC4GP1, GPAA1P2, BCORL1, HSD17B1P1, CTXN1, CEL, CHAD, DUX4L50, CDK2AP2P2, IGSF23, TRAPPC14,
TRPV4, TEPSIN, PHOSPHO1, RP11-34P13.16, PCSK4, SCNN1D, TBC1D3D, GAPDHP45, SLC26A11, CMTM1, ZNF517, RP11-100G15.7, KRTAP5-2, FOXA1, CBARP, MGAT5B, ANO8, PVRIG2P, TCF15, GNB3, FAM50B, CARD14, RP11-460N20.3, MINK1, CLDN15,
ALOX12, TACSTD2, GNGT2, CROCCP2, KMT5C, VMAC, LMTK3, ADAMTS13, KIF28P, AC004837.3, SIRT2, SGSH, CH507-9B2.1, UBE2O, LRFN3, ZDHHC1, SPACDR, FCHO1, TMEM175, BORCS6, SAXO4, SLC4A11, GGT1, SULF2, HAGHL,
SH2B1, C11orf91, CCDC154, ENGASE, GRN, DTX2P1, VPS9D1, IQSEC3P1, PHC1P1, GNRHR2P1, OXLD1, RP11-34P13.15, TH, OR10AC1, OPRL1, ANKRD13B, KRT19, TMEM94, POMT1, TMEM240, LCN6, GAA, SLC25A42, RHPN1, KAT2A,
RP11-54F2.1, OSBPL7, IMPDH1P10, COL4A6, LRRC3, PPP1R37, KRTAP5-1, TMX2-CTNND1, SGSM2, DLG4, NACAD, TSPY5P, TRIM74, PCDHGC4, MARCHF9, HOXB6, RGS11, RP11-178C3.8, RNF208, CCDC188, SIGIRR, CTU1, NPDC1, CCDC159, SAMD14,
ZNF444, CAMTA2, ZNF865, RP11-321N4.5, ZGLP1, GPR173, SIN3B, GAMT, NPIPB11, AC003682.17, MADCAM1, HID1, CLSTN3, EME2, SEMA4G, RP11-887P2.3, MYPOP, INCA1, STX16-NPEPL1, EFNA4, CARD9, PLXNB3, RP11-540D14.8, MEF2B, KLHDC9,
SAMD10, CERS1, SLC9A5, TMCC2, PIGZ, KDM8, FBXL15, RP11-274B21.2, CTA-963H5.5, HCFC1R1, NLGN2, EPOR, ZNF524, ZNF821, ZBTB45, FAM53A, SLC16A13, C17orf67, RHBDF2, UPF3AP3, COL27A1, MIR1199, TNFRSF6B, SYNGR1, PLPPR3,
SUMO2P17, LRRC20, ZDHHC8, ZNF771, EXD3, SLC45A1, ATP6V0A4, LMTK1, TRBJ2-7, FHIP1B, GDF1, RPL36P4, TNFRSF25, RP11-274B21.3, FBXL9P, SLC33A2, APBA3, CCDC183, DNAAF19, HCG4P3, PLXND1, SPHK2, GMIP, DNASE1L2, EVI5L,
TSNAXIP1, FRS3, TULP2, LOC440461, DUX4L9, GRID2IP, PIAS4, ZNF692, GGA3, VPS37D, DNAJC4, HES7, ZNF687, HPCAL1, ZNF775, ZNF219, RPH3AL, BICRA, PPP2R3B, SP2, MAP2K7, RP13-128O4.3, GGT8P, SULT1A3, MON1A,
KANK3, RP11-274B21.4, AC004754.3, TMEM25, LRCH4, TRBV30, GRIN3B, DGAT1, AP000347.4, PNKD, ZNF653, RFX1, KCND1, NAT8B, SHC2, KLHL26, INF2, SLC23A3, GOLGA8O, AC132008.1, CPT1C, TRMT2A, TPBGL, RAI1, LMF1,
REX1BD, NCKAP5L, PLD3, ZNF142, JUP, FOXO6, RP11-262H14.5, PEX39, AC112497.1, TBKBP1, APLN, HOXB5, PHF1, PCGF2, INPP5J, PI4KAP1, TG, SELENOO, RP4-669L17.8, BCRP2, ZNF862, IL32, NEURL2, MED25, OXCT2P1
